Disease: Cataract, Pulverulent
Species: Homo sapiens
Database: DisGeNET, all sources
UMLS: C1833118
Class: Disease or Syndrome

Score 0.3 or more (9):
- VIM (vimentin)
- GJA8 (gap junction protein alpha 8)
- CRYBB1 (crystallin beta B1)
- CRYGC (crystallin gamma C)
- GJA3 (gap junction protein alpha 3)
- MAF (MAF bZIP transcription factor)
- BFSP2 (beaded filament structural protein 2)
- CRYBB2 (crystallin beta B2)
- CRYGD (crystallin gamma D)

Score 0.1 to 0.3 (2):
HSF4 BEST1

Score below 0.1, mostly text-mined (1):
CYP27A1
